GO term: thioredoxin-disulfide reductase (NADPH) activity
Species: Gallus gallus
Database: Gene Ontology annotations
Description: Catalysis of the reaction: thioredoxin-dithiol + NADP+ = thioredoxin-disulfide + H+ + NADPH.
Identifier: GO:0004791
Synonyms: NADPH:oxidized thioredoxin oxidoreductase activity; thioredoxin reductase (NADPH) activity; thioredoxin-disulfide reductase (NADP) activity
Parent terms: is a antioxidant activity; is a protein-disulfide reductase [NAD(P)H] activity
Aspect: molecular function
Evidence codes: IBA biological aspect of ancestor; IEA electronic annotation; ISS sequence or structural similarity

Genes annotated directly (5):
- SELENOT (selenoprotein T): enables, IEA; ISS; IBA
- NXN (nucleoredoxin): enables, IEA; IBA
- TXNRD2 (thioredoxin reductase 2): enables, IEA; IBA
- TXNRD3 (thioredoxin reductase 3): enables, IEA
- TXNRD1 (thioredoxin reductase 1): enables, IEA
